# RP5-837J1.2

Organism: Homo sapiens
Source: miEAA, NPInter precursor

microRNAs (2):
- hsa-mir-216b
- hsa-mir-29c
